# PMC3698521-supp Jem.20120812 JEM 20120812 sm.pdf-18-ZNF765 ZNF765

Organism: Homo sapiens
Source: Enrichr library Rummagene transcription factors
Set type: gene sets mined from supplementary tables of open-access papers
Resource: https://rummagene.com/

Genes (31):
AADAT ACSF2 ASF1B ATP6V1E1 BET1 CCNL2 CHCHD2 CHCHD2P9 EDN1 FBXL20 FFAR2 FUNDC1 GLCE IER3IP1 IL1RAP LSM1 MGST1 MIS12 MMP19 NUDT5 PIERCE1 POLD3 PTRH2 RMDN1 SAMD8
SCNM1 SLU7 SPC25 TCTN1 TRIM38 ZNF880

Study: PMC3698521
